RECQL
Homo sapiens, miEAA, miRTarBase mature

microRNAs (5):
hsa-miR-215-5p, hsa-miR-409-3p, hsa-miR-92a-3p, hsa-miR-26b-5p, hsa-miR-192-5p
